Disease: Addison's disease due to autoimmunity
Species: Homo sapiens
Database: DisGeNET, all sources
UMLS: C0271737
Class: Disease or Syndrome

Score 0.1 to 0.3 (1):
- AIRE (autoimmune regulator)

Score below 0.1, mostly text-mined (43):
HLA-DRB1 NUDT11 NUDT10 CTLA4 HLA-DQA1 PTPN22 RBM45 CYP27B1 HLA-A NLRP1 CYP21A2 CD274 MICA KLK3 GATA3 HLA-B CIITA NFATC1 REN STAT4 SH2B2 IFIH1 GPR174 FCRL3 CCR5
CYP2B6 DIAPH2 FMR1 IL2 IL2RA CXCL10 MICB PDCD1 TGM2 VDR CD226 FOXP3 SIAE BACH2 POF1B MUC15 LINC01193 CCR2
